Organism: Homo sapiens
Source: Enrichr library Elsevier Pathway Collection
Set type: genes taking part in a curated pathway
Resource: http://www.transgene.ru/disease-pathways/

Genes (35):
AKT1, TSC1, VEGFA, SMAD3, CCL2, MMP9, EIF4G1, EIF4EBP3, SMAD2, MTOR, IFNAR1, CXCR4, IL6, TGFBR2, STAT3, TGFB1, IL1B, TYK2, TGFBR1, ARG1, TSC2, PIK3R1, EIF4E, IFNB1, STAT1,
PREX1, MYC, CCL5, PDPK1, JAK1, RHEB, SMAD4, EIF4B, IFNAR2, PREX2

Gene list: N2 Neutrophils in Tumor-Promoting Inflammation and Tumor Progression
